Gene list: 500 top downregulated genes from SARS-CoV-2 infection at 24 HPI from GSE157852
Species: Homo sapiens
Database: Enrichr library COVID-19 Related Gene Sets 2021
Study: GSE157852
Set type: gene sets from coronavirus studies: infection signatures, host interactors and screen hits
Resource: https://maayanlab.cloud/covid19/

Genes (420):
MMS22L PTPRN2 AIFM3 ETFB SDHA GRB14 KIAA1328 MAP2K6 FABP5 TRIM32 DHRS3 AARD PLA2G4A ABAT P4HTM GPC6 ARHGAP18 FAM117A WDR91 PNKD GPR85 NUCB2 CLDN2 ZMYND10 NAAA
UBXN11 RNF157 ELL3 HMGN3 CSF2RA TMC5 PPM1H EPHX2 SLC22A17 KDR NFYC UBXN10 ATP11C TC2N DDX60 AKAP13 USH2A CHKA PIGT DHRS7B SLC5A5 IGDCC3 HIGD2A SAMHD1 CRHR2
SOSTDC1 VSTM4 BTC DNALI1 TMEM59 GABRA3 PDE8A IFT122 ELP6 SHC3 ACAT1 FAM184A CCDC28B GALNT5 CTSC COQ4 CNGB1 COLEC12 PARM1 CCDC141 SEMA4G PHYHD1 SATB2 GSTM2 DZIP3
SLC24A2 RAB4A GPM6A VWA3A TSEN2 GNB3 CFAP144 ATP8A1 PAK4 TMEM14A RTN4 NDUFS7 LRRC18 LRRTM4 IDH1 AIFM1 NPY1R ABCA4 SKIDA1 GMPS HYCC1 LMX1A ADAMTS17 CRY2 DDOST
NEK2 ADAMTS9 PRDM16 CAMK4 IDE ADCK1 PPP1R1B EPB41L4B SLC22A8 REPS2 ARR3 SMDT1 NPR2 DNMBP THRB EXOC6 SLC25A27 MRPS18A CLDN5 GALT TUBB4B DNAH3 LINGO1 SLC39A11 CLDN19
BSG SERTM1 DRC9 LINGO2 RRAGB ATP13A4 LAMB1 JAK2 KCNB1 MANSC1 PPARA FLVCR2 PRDM11 SLC20A2 NSUN7 CCDC148 GPR155 TMEM37 PLBD1 GLT8D2 FREM2 DRC1 KAT2A NDRG2 SERPING1
KCNE2 NELL2 SERPINB1 CIMAP3 DGKG HIF3A ANAPC11 LMO3 CACNA2D3 PLCL1 LMBRD1 HEMK2 CMPK2 PLEKHA6 CDCA7 TBC1D1 RPL18A GDF11 MASP1 EXOSC10 NWD1 SLC29A3 AAR2 TUBGCP3 CAPSL
ID2 LDB2 OCA2 COLQ UCKL1 RSPH1 EMX2 TDRD7 SNTN CRYL1 TTLL9 SUGP2 ENPP1 CLUL1 RCBTB2 SLC17A8 ALDH9A1 ETFDH RSAD2 ATRAID WSCD2 MAGED2 MVB12B BMF HPGD
CA14 GBA2 SERPINF1 AIM2 ABCD2 ANKFY1 TACR3 KATNAL2 KCNJ13 SPTLC3 SRGAP3 ADAMTS18 BUB1B DGKB INSR FAXDC2 PRLR EFR3B SLC15A2 NME9 TMEM50B CYP27A1 CLXN FGFR2 AGL
PACRG LIM2 MED12L SYS1 LRP2BP WFIKKN2 PLOD1 COBLL1 HVCN1 WDR93 F5 ACVR1C IPO13 FCHSD2 HS6ST3 FRAS1 TMEM106C MPC2 PIK3AP1 AMT FOLR1 RNF167 CPVL OSBP2 RGS22
GALNT12 LGALS3BP IQCK C1QL3 TMEM86A FMN1 DNAH11 FABP6 TBC1D31 PGM5 SLC13A3 PRKCQ CDK5RAP2 HNMT EYA2 SNX29 CDH3 UGT2A1 SYBU SLC23A2 SMARCA2 STRA6 SLC7A8 SLC9D1 GRHL1
CACNA2D4 SLC40A1 SNCAIP CCDC167 MRPS6 TDRD3 CDHR3 DPY19L2 SLC35B4 STOX1 ADHFE1 VCAM1 USP2 DEPDC7 TECR FAM161A HERC6 PTRHD1 STPG1 ITM2A TOB2 ZNF684 GRIK1 SLC5A6 CPXM2
OTX2 BCHE MAP3K19 SLC4A5 ST18 HDC MEIS1 PPIL6 EPHA4 CACNB2 ECEL1 RAPGEF5 RABGAP1L GCLM BTN3A2 NUDT19 CALN1 PROS1 PRELID2 HORMAD2 PPARGC1A PARVB HSD17B4 PLCH1 SNED1
PRICKLE1 TBL1X WIF1 NIM1K EFHC2 GPD1L WRAP53 A2ML1 MPC1 SLC13A4 SNTG1 RAB3IP FSTL4 TEKT2 CNTN5 PECR SLC41A1 RAB11FIP2 ACSF2 NCKAP5 DDO SLC5A3 CCDC33 CCDC40 OPCML
TEKT1 ATP2B2 CISD1 C1S ATP1A2 LPAR4 LRIT2 ESRRG AK1 TRMT112 NHLRC3 IGFBP5 PLTP APPL2 CCDC178 IFI27L1 CPQ PRR14L ACO2 KCNA5 ASXL3 ANKRD44 CA2 FARS2 BLNK
FGD4 DYNC1I1 SLC25A12 ECH1 CPS1 TEX2 EYA1 TMEM72 PER3 PDZRN4 MAPK1 VRK3 SCN11A NNT COX14 SEMA6D CDHR1 DCUN1D2 SPAG8 RPL13A SLC24A4 COQ9 CASQ1 PSAP EPHX1
NQO1 IL5RA COL21A1 PTGS1 SLC39A12 MSI2 TAOK3 SLC4A10 TMT1A S1PR1 MERTK TXN2 NDUFC2 RASSF5 ITPR1 CUX2 ADAMTS6 IFI6 GSTM4 GABRR1
